Organism: Homo sapiens
Source: DisGeNET, all sources
Class: Finding

Score 0.1 to 0.3 (13):
- C1QA (complement C1q A chain)
- C1R (complement C1r)
- CASP10 (caspase 10)
- CTLA4 (cytotoxic T-lymphocyte associated protein 4)
- DNASE1 (deoxyribonuclease 1)
- FCGR2A (Fc gamma receptor IIa)
- FCGR2B (Fc gamma receptor IIb)
- IRAK1 (interleukin 1 receptor associated kinase 1)
- SPP1 (secreted phosphoprotein 1)
- STAT4 (signal transducer and activator of transcription 4)
- TREX1 (three prime repair exonuclease 1)
- PTPN22 (protein tyrosine phosphatase non-receptor type 22)
- STING1 (stimulator of interferon response cGAMP interactor 1)

Disease: Butterfly rash
UMLS: C0277942
